nhr-47 (Nuclear hormone receptor family member nhr-47) (part 1 of 2)
Caenorhabditis elegans, GTRD 18.06

Method: at least one ChIP-seq meta-cluster of the factor in the promoter, -1000 to +100 bp from the transcription start site

Bound genes (3195):
21ur-10002, 21ur-10079, 21ur-10189, 21ur-10205, 21ur-10250, 21ur-10291, 21ur-10433, 21ur-10547, 21ur-10581, 21ur-10710, 21ur-10732, 21ur-10890, 21ur-10927, 21ur-11069, 21ur-11151, 21ur-11261, 21ur-11359, 21ur-1139, 21ur-11396, 21ur-11432, 21ur-11510, 21ur-11529, 21ur-11604, 21ur-11631, 21ur-11836,
21ur-11856, 21ur-11941, 21ur-11966, 21ur-12119, 21ur-12120, 21ur-12242, 21ur-12279, 21ur-12294, 21ur-12380, 21ur-12468, 21ur-12485, 21ur-12499, 21ur-1261, 21ur-12748, 21ur-12756, 21ur-12798, 21ur-12807, 21ur-12945, 21ur-13202, 21ur-13227, 21ur-13256, 21ur-13331, 21ur-13371, 21ur-13444, 21ur-13468,
21ur-1359, 21ur-13616, 21ur-13631, 21ur-13651, 21ur-13723, 21ur-13751, 21ur-138, 21ur-13802, 21ur-13808, 21ur-13946, 21ur-13979, 21ur-14023, 21ur-14027, 21ur-14129, 21ur-14295, 21ur-14312, 21ur-14318, 21ur-14492, 21ur-14516, 21ur-14718, 21ur-14724, 21ur-14806, 21ur-14858, 21ur-15008, 21ur-15024,
21ur-15077, 21ur-15210, 21ur-15339, 21ur-15419, 21ur-15445, 21ur-15513, 21ur-15670, 21ur-1645, 21ur-1815, 21ur-1908, 21ur-2072, 21ur-2237, 21ur-2239, 21ur-231, 21ur-2361, 21ur-2519, 21ur-2599, 21ur-2716, 21ur-2888, 21ur-3019, 21ur-3500, 21ur-356, 21ur-3647, 21ur-3718, 21ur-3792,
21ur-3824, 21ur-3995, 21ur-4001, 21ur-4225, 21ur-4291, 21ur-4615, 21ur-4913, 21ur-4977, 21ur-5114, 21ur-5229, 21ur-5279, 21ur-5495, 21ur-5528, 21ur-5629, 21ur-5791, 21ur-5867, 21ur-6072, 21ur-6138, 21ur-6245, 21ur-6279, 21ur-6356, 21ur-6358, 21ur-6489, 21ur-6651, 21ur-6681,
21ur-6715, 21ur-6721, 21ur-6749, 21ur-7158, 21ur-7304, 21ur-7385, 21ur-7749, 21ur-7825, 21ur-7955, 21ur-8200, 21ur-8209, 21ur-8258, 21ur-8401, 21ur-844, 21ur-8481, 21ur-865, 21ur-8660, 21ur-8662, 21ur-8702, 21ur-8796, 21ur-8844, 21ur-8870, 21ur-8889, 21ur-8961, 21ur-9015,
21ur-9318, 21ur-944, 21ur-9650, 21ur-967, 21ur-97, 21ur-9930, aakb-1, aakb-2, aakg-4, aakg-5, aat-3, abce-1, abcf-2, abcf-3, abhd-11.2, abhd-12, abhd-5.2, abtm-1, acdh-13, acin-1, acl-2, aco-2, acs-2, acs-4, act-1,
act-2, act-4, adah-1, adm-2, adm-4, adr-1, aexr-3, agef-1, agl-1, ags-3, agt-2, AH9.7, aha-1, ahcy-1, ahsa-1, ain-1, aipl-1, air-2, ajm-1, aka-1, akap-17A, akir-1, akt-2, alg-1, alg-2,
alg-5, algn-10, algn-13, algn-14, algn-5, algn-6, alh-1, alh-9, allo-1, aly-2, ama-1, ani-1, anmt-2, anr-43, ant-1.1, apa-2, apb-1, apm-3, app-1, aps-1, aps-2, aps-3, apy-1, aqp-10, aqp-9,
arf-6, ari-1.4, arid-1, arp-11, arrd-19, arrd-21, arv-1, arx-3, arx-6, arx-7, asb-2, asg-2, ash-2, asna-2, atad-3, atf-4, atf-6, atfs-1, atg-16.1, atg-18, atg-3, atg-9, atgp-2, athp-1, atm-1,
atp-1, atp-2, atp-3, atp-5, attf-2, attf-3, attf-5, atx-2, B0024.11, B0035.3, B0041.8, B0041.9, B0205.9, B0207.6, B0212.t1, B0222.1, B0222.10, B0228.t1, B0250.15, B0250.19, B0250.5, B0280.21, B0285.3, B0303.4, B0303.7,
B0334.12, B0348.10, B0350.73, B0350.t1, B0361.11, B0361.13, B0393.10, B0393.12, B0412.6, B0412.7, B0432.10, B0464.6, B0464.9, B0491.6, B0495.9, B0511.17, B0523.6, B0524.6, B0546.4, baf-1, bag-1, bath-36, bath-42, bcat-1, bcl-7,
bet-2, bir-1, bir-2, bli-6, bmy-1, bop-1, bra-1, bre-4, bre-5, btb-14, btbd-10, btf-1, bub-1, C01A2.4, C01B10.48, C01B10.9, C01C4.5, C01F6.15, C01G10.7, C01G12.12, C01G8.10, C02B10.4, C02B4.3, C02B4.8, C02B4.t1,
C02B4.t2, C02D5.2, C02F12.t1, C02F4.11, C02F5.15, C03A3.2, C03A3.8, C03A3.t1, C03B1.16, C03H5.3, C03H5.5, C04A11.2, C04A11.t1, C04A2.11, C04A2.16, C04A2.t1, C04C11.8, C04E7.t1, C04F2.t1, C04G6.12, C05B10.19, C05C10.3, C05D2.13, C05D2.16, C05D2.17,
C05G6.t1, C06A1.9, C06A12.18, C06A5.3, C06A6.14, C06A6.2, C06B8.15, C06B8.t3, C06G1.t1, C07A12.19, C07A9.14, C07E3.9, C07H6.2, C08B11.13, C08D8.3, C08D8.6, C08F8.13, C08F8.9, C09B7.2, C09E7.7, C09G1.2, C09G5.7, C09H10.11, C09H10.13, C09H10.5,
C10C6.8, C10F3.15, C11D2.4, C12D8.21, C13G3.6, C13G3.8, C14A11.5, C14A11.9, C14B9.10, C14B9.13, C14B9.14, C14B9.t1, C14B9.t2, C14C10.8, C14F11.14, C14F11.26, C14F11.29, C14F11.31, C14F11.t1, C14F5.10, C14F5.11, C15C6.3, C15C6.5, C15C6.t1, C15C7.12,
C15H11.11, C16A11.2, C16A3.11, C16A3.15, C16B8.t2, C16B8.t3, C16C10.4, C16C2.8, C16D9.10, C16D9.11, C16D9.13, C16H3.3, C16H3.6, C16H3.t1, C17C3.22, C17C3.23, C17G1.11, C17G1.9, C17G10.14, C17H12.2, C17H12.31, C17H12.32, C17H12.35, C18A11.13, C18A3.12,
C18A3.14, C18B12.4, C18B12.9, C18B2.4, C18D11.3, C18E9.5, C18H7.16, C23G10.7, C24D10.4, C24D10.47, C24D10.6, C24G6.10, C24G6.12, C24H11.13, C24H11.2, C24H11.t1, C24H12.4, C25A1.1, C25A1.15, C25A1.16, C25E10.17, C26B2.12, C26B2.7, C26D10.3, C26D10.4,
C26E6.16, C26F1.13, C26F1.14, C26F1.3, C27C12.1, C27C12.4, C27F2.10, C27F2.9, C27H5.9, C27H6.5, C28A5.7, C28D4.17, C28G1.2, C28G1.9, C28G1.t1, C29E4.12, C29E4.13, C29F7.t2, C30C11.14, C30E1.9, C30F12.2, C31E10.5, C31E10.6, C31H2.10, C31H2.6,
C32D5.11, C33A11.2, C33A12.3, C33A12.4, C33G3.12, C33G3.t2, C34B7.1, C34C12.2, C34C12.8, C34D10.1, C34E10.10, C34F6.18, C34F6.7, C34G6.13, C35B1.2, C35D10.18, C35E7.6, C36B1.16, C36E6.2, C36E8.11, C37A2.8, C37A2.t1, C37C3.16, C37C3.2, C37C3.9,
C37H5.15, C37H5.16, C37H5.5, C38C6.9, C38C6.t1, C39E9.12, C40H5.13, C40H5.t1, C41C4.11, C41C4.15, C41C4.9, C41D11.3, C42D4.18, C42D8.14, C42D8.t1, C43G2.30, C43G2.t1, C45B11.8, C45B11.9, C45G9.11, C45G9.2, C46C2.12, C46C2.8, C46F11.4, C47C12.8,
C47D12.2, C47E8.4, C47G2.3, C47G2.4, C47G2.6, C48C5.t2, C49A9.10, C50B6.3, C50E3.5, C50F4.4, C51E3.12, C51F7.3, C51F7.4, C52B9.4, C52E4.14, C52E4.7, C52E4.8, C52G5.t1, C53B4.3, C53B7.8, C53C7.t1, C53C7.t2, C54C6.9, C54E4.10, C55A6.1,
C55A6.10, C56A3.4, C56A3.5, C56C10.15, C56G7.4, C56G7.t1, cacn-1, calf-1, calu-2, cap-1, cap-2, cars-1, cars-2, cash-1, cav-2, cbp-1, ccar-1, ccch-3, cccp-1, ccdc-12, ccdc-47, cct-1, cct-6, cct-7, cct-8,
ccz-1, cdc-14, cdc-48.1, cdc-6, cdc-73, cdk-11.2, cdk-12, cdk-7, cdk-9, cdkr-3, cdl-1, cdt-2, cebp-1, cebp-2, cec-1, cec-3, cec-5, ced-5, ced-9, cee-1, ceh-20, ceh-21, ceh-23, ceh-38, ceh-39,
ceh-92, cel-1, cept-2, cert-1, cest-5.1, cfim-1, cgh-1, chaf-2, chch-3, chd-7, chin-1, chk-1, chmp-7, chst-1, ciao-1, ciao-2B, cic-1, cids-2, citk-1, citk-2, cku-80, clec-104, clec-126, clec-53, clec-57,
clh-5, clic-1, clp-4, clpp-1, cls-2, cls-3, clsp-1, clu-1, cmk-1, cmtr-1, cmtr-2, cnb-1, cnk-1, cnnm-2, cnt-1, coa-3, cogc-2, cogc-3, cogc-4, cogc-8, coh-1, col-148, col-166, col-185, col-2,
col-38, col-63, col-71, col-72, col-8, copb-2, copd-1, copg-1, copz-1, coq-5, cor-1, cox-14, cox-4, cox-5A, cox-5B, cox-6A, cox-6B, cox-6C, cpf-2, cpn-3, cpna-3, cpr-9, cpsf-1, cpt-2, cpz-1,
cpz-2, crh-1, crt-1, csb-1, csc-1, csn-1, ctf-4, ctnb-1, cts-1, cul-3, cul-4, cup-14, cup-2, cwc-15, cwf-19L1, cyb-1, cyc-1, cyc-2.1, cye-1, cyk-4, cyl-1, cyn-1, cyn-10, cyn-12, cyn-15,
cyn-3, cyn-4, cyn-7, czw-1, D1005.10, D1005.4, D1007.20, D1007.22, D1046.11, D1046.6, D1046.t1, D1069.3, D1073.2, D1073.3, D1086.3, D2005.4, D2021.5, D2021.6, D2023.1, D2023.12, D2024.4, D2096.14, dad-1, daf-10, daf-15,
daf-16, daf-31, dagl-2, dao-5, dap-1, dbt-1, dcap-1, dcn-1, dcp-66, ddp-1, ddx-15, ddx-46, dhhc-10, dhhc-14, dhhc-4, dhhc-7, dhhc-9, dhs-1, dhs-11, dhs-2, dhs-25, dhs-8, dib-1, did-2, din-1,
dip-2, DL2.1, DL2.2, dlc-1, dld-1, dli-1, dna-2, dnbp-1, dnc-2, dnc-3, dnj-10, dnj-11, dnj-13, dnj-14, dnj-19, dnj-22, dnj-28, dnj-29, dnj-7, dnj-9, dnsn-1, dog-1, dot-1.1, dph-2, dpl-1,
dpm-3, dpsm-1, dpy-22, dpy-23, dpy-27, dpy-30, drr-2, dscc-1, dsh-2, duo-3, dus-2, dvc-1, dxbp-1, dyf-3, dyn-1, E01A2.9, E01B7.2, E01G4.7, E02D9.1, E02H1.1, E03E2.t1, E03H4.8, E03H4.9, E04F6.6, eaf-1,
ears-2, eas-1, eat-16, ech-2, eco-1, ecps-1, edc-4, eea-1, eef-1A.1, eef-1A.2, eef-1B.1, eef-1B.2, eef-1G, eef-2, eel-1, eelo-1, eelo-2, efl-1, efr-3, eftu-2, egg-5, egl-21, egl-3, egl-30, ego-2,
ehbp-1, eif-1, eif-1.A, eif-2Bbeta, eif-2Bdelta, eif-3.B, eif-3.C, eif-3.D, eif-3.E, eif-3.H, eif-3.I, eif-3.J, eif-6, ekl-1, ekl-4, ekl-5, ekl-6, elb-1, elmd-1, elof-1, elpc-2, elpc-4, emb-1, emb-4, emc-6,
enee-1, enpl-1, enu-3.1, eor-2, epg-5, epg-6, epg-7, epg-8, epg-9, epn-1, ept-1, erfa-1, erfa-3, ergi-3, erh-1, erm-1, ess-2, ets-6, evl-14, exoc-7, exos-2, exos-4.1, exos-8, exos-9, F01D4.5,
F01D5.12, F01D5.14, F01G4.4, F01G4.6, F02C12.3, F02D10.11, F02D10.12, F02D10.14, F02D10.t2, F02E9.5, F07E5.5, F07H5.5, F08B6.1, F08B6.6, F08F3.12, F08G12.3, F08G2.13, F08G2.5, F08G5.18, F08G5.3, F08G5.t1, F08G5.t2, F08G5.t3, F08H9.11, F09A5.11,
F09A5.3, F09B9.7, F09B9.t1, F09C8.2, F09E10.10, F09E10.14, F09E5.11, F09E5.18, F09E5.3, F09E5.9, F09G2.14, F09G2.2, F10C1.16, F10C1.17, F10C1.18, F10C1.t1, F10C1.t2, F10D7.5, F10E7.12, F10E7.5, F10E9.1, F10E9.11, F10E9.4, F10E9.5, F10E9.7,
F10G7.9, F11A10.9, F11H8.6, F11H8.t1, F12F6.11, F12F6.13, F12F6.14, F12F6.17, F13A7.14, F13C5.1, F13C5.2, F13G3.10, F13G3.6, F13G3.7, F13H8.2, F14B4.4, F14B4.t1, F14B4.t2, F14B8.t1, F14F7.6, F14F7.t1, F14H8.8, F15B9.14, F15B9.t1, F16A11.7,
F16B12.6, F17A9.4, F17C11.12, F17C11.15, F17C11.4, F17E5.2, F17H10.1, F18C5.13, F18C5.t1, F19B10.1, F19C6.11, F19C6.2, F19C7.8, F19F10.11, F19H6.t1, F20D1.13, F20D1.15, F20D12.10, F20D12.12, F20G2.6, F20H11.4, F21C10.10, F21C10.3, F21C3.t1, F21D5.7,
F21F12.2, F22B3.16, F22D6.14, F22D6.8, F22D6.9, F22E12.10, F22E12.9, F22E5.13, F22E5.21, F22E5.6, F22E5.9, F22F1.2, F22F1.3, F22F1.6, F22F1.7, F22F1.9, F22F1.t6, F22F7.7, F22G12.t1, F23A7.t1, F25B4.4, F25D1.11, F25D7.11, F25D7.9, F25E5.1,
F25F6.3, F25F6.4, F25F6.t1, F25F6.t2, F25G6.9, F25H2.15, F25H9.7, F26A3.4, F26D10.23, F26E4.14, F26E4.16, F26F2.7, F26F4.14, F26F4.8, F26F4.9, F26G1.1, F27C1.16, F27C1.17, F27C1.2, F27D4.4, F27D4.7, F28A12.9, F28B12.1, F28C10.3, F28D1.13,
F28E10.11, F28F5.t1, F28F8.12, F28F8.9, F28F8.t2, F28F8.t3, F29A7.3, F29A7.6, F29B9.11, F29C4.9, F29G9.10, F29G9.15, F30A10.9, F30H5.4, F31B12.3, F31B12.6, F31B12.t1, F31D4.2, F31E3.10, F31F7.5, F31F7.6, F32A11.1, F32A6.12, F32A6.t1, F32B4.t1,
F32B5.9, F32D8.13, F32D8.14, F32D8.5, F32E10.10, F33C8.7, F33C8.9, F33G12.t1, F33H2.2, F33H2.3, F35A5.8, F35D11.4, F35F10.1, F35G12.7, F35G2.3, F35H12.1, F35H8.10, F35H8.t1, F36A2.7, F36A2.9, F36H1.13, F37F2.2, F37F2.4, F38A1.8, F38A5.2,
F38B7.3, F38E1.6, F38E11.10, F38E11.14, F38E11.25, F38E11.9, F38E9.8, F38G1.t2, F38H4.15, F39B1.5, F39B1.t1, F39B2.14, F39B2.3, F39F10.2, F39H11.1, F40B5.2, F40F11.3, F40F11.5, F40F11.6, F40F4.7, F40F8.1, F41D9.15, F41D9.t1, F41D9.t2, F41D9.t3,
F41G3.5, F41H10.4, F42A10.12, F42A10.5, F42A10.t1, F42A10.t2, F42D1.5, F42D1.7, F42D1.t1, F42F12.14, F42F12.t1, F42H10.2, F43C9.5, F43C9.t1, F44A2.10, F44A2.t1, F44B9.11, F44B9.8, F44E2.7, F44E2.8, F44E2.9, F44E5.14, F44E5.4, F44E5.5, F44E7.13,
F44E7.17, F44E7.4, F44E7.5, F44E7.9, F45E4.6, F46B6.15, F46F2.12, F46G11.19, F46G11.t1, F46G11.t2, F46H5.2, F47B10.11, F47B7.10, F47B7.2, F47D12.9, F47E1.13, F47E1.t1, F47F6.13, F47F6.15, F47G4.9, F47G6.t1, F48A11.4, F48B9.8, F48E8.8, F48F7.6,
F48G7.4, F49D11.12, F49D11.13, F49D11.t1, F49D11.t2, F52C9.10, F52C9.t1, F52D10.12, F52D10.7, F52E10.7, F52E10.8, F52E10.t5, F52H2.14, F52H2.5, F52H2.t1, F53C11.5, F53C3.6, F53E10.6, F53F8.10, F53F8.5, F53F8.t1, F53G12.12, F53G12.16, F53H1.3, F53H1.4,
F53H4.4, F53H4.6, F54B11.5, F54C4.4, F54C9.12, F54C9.14, F54C9.16, F54C9.17, F54D10.5, F54D11.4, F54D5.18, F54D5.22, F54D5.9, F54D8.6, F54D8.7, F54E4.11, F54E4.14, F54E4.17, F54E7.10, F54E7.11, F54H12.9, F55A11.1, F55A11.10, F55A11.11, F55A11.13,
F55A3.7, F55C10.8, F55F10.1, F55F8.3, F55G7.1, F55G7.6, F55G7.t2, F55H12.7, F56A8.10, F56A8.3, F56C11.3, F56C3.t1, F56C9.10, F56D5.4, F56F3.10, F56F3.11, F56F3.t1, F56F4.10, F56F4.11, F56F4.t2, F56G4.6, F56H9.2, F57A10.2, F57B10.17, F57F5.7,
F57F5.t1, F58A3.6, F58B3.6, F58D5.t1, F58F12.1, F58G1.11, F58G1.12, F59A6.11, F59A7.8, F59C12.10, F59C12.11, F59C12.7, F59C12.9, F59C12.t2, F59C12.t3, F59C6.15, F59C6.18, F59C6.19, F59F5.9, fah-1, fahd-1, famh-136, fan-1, farl-11, fars-1,
fau-1, fbxa-10, fbxa-141, fbxa-153, fbxa-3, fbxa-63, fbxa-84, fbxa-90, fbxb-58, fbxb-85, fbxb-88, fbxc-19, fbxc-23, fbxc-44, fbxl-2, fcd-2, fce-2, fdx-2, fem-2, fib-1, fipp-1, fipr-17, fkb-1, fkb-2, fkb-6,
fkh-7, fld-1, flwr-1, fmo-2, fnta-1, frg-1, frm-10, frpr-14, ftt-2, fubl-2, fubl-3, fust-1, fzo-1, gad-1, gakh-1, gap-3, gbas-1, gbf-1, gcc-1, gclm-1, gcn-1, gcn-2, gcna-1, gcy-33, gex-3,
gex-4, gfi-3, gfl-1, gfm-1, gid-1, git-1, gldi-2, gldi-4, gldr-2, glel-1, glit-1, glo-4, glp-4, glr-6, gly-5, gly-9, gmeb-1, gmn-1, gmpr-1, gmps-1, gna-1, gob-1, gpa-1, gpap-1, gpc-2,
gphr-1, gpr-158, gpr-2, grk-1, grld-1, grp-1, gsox-1, gsr-1, gss-1, gst-20, gst-27, gtbp-1, gtsf-1, gut-2, H01A20.3, H01A20.4, H04D03.5, H06A10.3, H06A10.t1, H06I04.8, H06I04.9, H08J11.11, H08J11.13, H08J11.t3, H08J11.t4,
H08J11.t5, H09I01.2, H09I01.4, H14E04.2, H18N23.2, H35B03.2, H36N01.1, H36N01.4, H37A05.6, H41C03.3, hach-1, haf-3, har-1, hat-1, hcp-3, hcp-6, hda-11, hda-6, hel-1, hex-3, hgap-2, hil-2, hil-3, hil-7, him-17,
hinf-1, hint-3, hira-1, his-24, his-3, his-31, his-32, his-37, his-4, his-59, his-60, his-61, his-62, his-67, his-68, hmg-20, hmg-6, hmgr-1, hmgs-1, hpo-11, hpo-29, hpo-8, hpo-9, hpr-17, hpr-9,
hrpa-1, hrpf-1, hrpf-2, hrpk-1, hrpr-1, hrpu-1, hrpu-2, hsp-1, hsp-110, hsp-3, hsp-6, hsp-90, hsr-9, hst-2, hst-6, htz-1, hxk-2, hyls-1, icd-1, icd-2, icln-1, idh-2, idhb-1, idhg-1, ifbp-1,
ife-2, ifet-1, iff-2, ifg-1, ift-81, ify-1, ile-2, ima-1, ima-2, imb-1, imb-2, imb-3, immp-1, immt-1, imp-2, ins-14, ins-39, intk-1, ints-1, ints-2, ints-4, ints-5, ints-8, ints-9, inx-13,
ipgm-1, ipla-3, ipla-6, ippk-1, irld-11, iscu-1, isw-1, isy-1, jhdm-1, jmjc-1, jmjd-1.2, jmjd-4, jtr-1, K01A2.10, K01D12.18, K01G5.10, K02A4.11, K02A4.3, K02A4.4, K02A4.9, K02A4.t1, K02A6.3, K02B12.11, K02B12.t1, K02B9.6,
K02B9.9, K02C4.2, K02C4.7, K02C4.8, K02D10.8, K02F2.11, K02F2.5, K02F2.8, K02F3.2, K03B8.18, K03B8.t1, K04B12.2, K04B12.8, K04C2.10, K04C2.11, K04C2.t1, K04C2.t3, K04D7.17, K04D7.8, K04F10.1, K04F10.3, K04F10.7, K04G7.1, K05C4.2, K05C4.7,
K05F1.6, K06A4.13, K06A4.t1, K06H7.2, K06H7.7, K07A1.19, K07A1.t1, K07B1.7, K07C10.2, K07C10.5, K07C10.6, K07C10.t1, K07C5.11, K07C5.13, K07C5.3, K07D4.1, K07D4.2, K07E8.13, K07E8.7, K07H8.14, K08B12.6, K08B12.7, K08B5.4, K08B5.t2, K08D10.13,
K08D12.3, K08E7.11, K08E7.12, K08E7.t1, K08F11.7, K08F4.14, K08F4.3, K08F9.4, K09A11.t1, K09C8.11, K09C8.t1, K09E9.5, K09G1.1, K10B2.4, K10B3.5, K10C3.10, K10D2.5, K10H10.11, K10H10.14, K11C4.6, K11D2.4, K11H12.12, K11H12.13, K11H12.8, K11H12.t1,
K11H3.11, K11H3.9, K11H3.t2, K12H4.5, kars-1, kat-1, kbp-4, kbp-5, kgb-1, kin-3, kle-2, klp-11, klp-13, klp-15, klp-18, klp-19, knl-2, knl-3, kup-1, kvs-3, lact-9, larp-1, larp-5, lcmt-1, ldh-1
